# optic nerve head

Organism: Danio rerio
Source: Alliance of Genome Resources curated wild-type expression
Aspect: zebrafish anatomy

Portion of cranial nerve II where large fascicles of axons from the optic fiber layer come together prior to leaving the eye.

Genes expressed here (8):
- cdh2 (cadherin 2, type 1, N-cadherin (neuronal)): (Hatching:Long-pec, immunohistochemistry) PMID:12020083; (Larval:Day 4, immunohistochemistry) PMID:12020083
- fgfr1b (fibroblast growth factor receptor 1b): (Larval:Protruding-mouth, RNA in situ) PMID:23850987; (Hatching:Long-pec, RNA in situ) PMID:23850987; 1 more
- mmp2 (matrix metallopeptidase 2): (Larval:Protruding-mouth, immunohistochemistry) PMID:23326364
- ntn1a (netrin 1a): (Pharyngula:Prim-15, RNA in situ) PMID:33925390; (Pharyngula:Prim-25, RNA in situ) PMID:18653554
- olfm1b (olfactomedin 1b): (Larval:Protruding-mouth, RNA in situ) PMID:18667622
- pax2a (paired box 2a): (Pharyngula:Prim-15, RNA in situ) PMID:33925390
- slit2 (slit homolog 2 (Drosophila)): (Pharyngula:Prim-25, RNA in situ) PMID:33994352
- trpm2 (transient receptor potential cation channel, subfamily M, member 2): (Hatching:Long-pec, RNA in situ) PMID:23908157; (Larval:Day 5, RNA in situ) PMID:23908157; 1 more

Identifier: ZFA:0001625
Synonyms: optic nerve heads
Parent terms: is a anatomical entity; is a nerve; part of cranial nerve II
